# Methadone

Organism: Homo sapiens
Source: Harmonizome dataset CTD Gene-Chemical Interactions
Set type: chemical
Association: gene-chemical associations by manual literature curation
Measurement: association by literature curation

A ketone that is heptan-3-one substituted by a dimethylamino group at position 6 and two phenyl groups at position 4. (Chemical Entities of Biological Interest Ontology, CHEBI_6807)

Genes (28):
PRL OPRM1 IL1A CYP19A1 MAPK1 OPRD1 NFKBIA TLR4 TNF INS PLD2 IL6 CCL2 KCNH2 ORM2 ABCB1 CX3CL1 MAPK3 IL10 BAX OPRK1 CCL3 IL4 IL1B CYCS
LEP CXCL1 CYP3A4

Link: http://ctdbase.org/detail.go?type=chem&acc=D008691
